microRNA set: Familial hyperlipidemia
Species: Homo sapiens
Database: miEAA, MNDR precursor

microRNAs (526):
hsa-let-7a-1, hsa-let-7a-2, hsa-let-7a-3, hsa-let-7b, hsa-let-7c, hsa-let-7d, hsa-let-7e, hsa-let-7f-1, hsa-let-7f-2, hsa-let-7g, hsa-let-7i, hsa-mir-1-1, hsa-mir-1-2, hsa-mir-100, hsa-mir-101-1, hsa-mir-101-2, hsa-mir-103a-1, hsa-mir-103a-2, hsa-mir-103b-1, hsa-mir-103b-2, hsa-mir-105-1, hsa-mir-105-2, hsa-mir-106a, hsa-mir-106b, hsa-mir-107,
hsa-mir-10a, hsa-mir-10b, hsa-mir-1179, hsa-mir-1181, hsa-mir-1183, hsa-mir-1202, hsa-mir-1207, hsa-mir-122, hsa-mir-1224, hsa-mir-1227, hsa-mir-1228, hsa-mir-1229, hsa-mir-1231, hsa-mir-1233-1, hsa-mir-1233-2, hsa-mir-1234, hsa-mir-124-1, hsa-mir-124-2, hsa-mir-124-3, hsa-mir-1245a, hsa-mir-1245b, hsa-mir-1246, hsa-mir-1249, hsa-mir-1256, hsa-mir-1258,
hsa-mir-125a, hsa-mir-125b-1, hsa-mir-125b-2, hsa-mir-126, hsa-mir-1260a, hsa-mir-1266, hsa-mir-127, hsa-mir-1271, hsa-mir-1273c, hsa-mir-1275, hsa-mir-128-1, hsa-mir-128-2, hsa-mir-1285-1, hsa-mir-1285-2, hsa-mir-1286, hsa-mir-129-1, hsa-mir-129-2, hsa-mir-1290, hsa-mir-1293, hsa-mir-1296, hsa-mir-1297, hsa-mir-1299, hsa-mir-1301, hsa-mir-1302-1, hsa-mir-1302-2,
hsa-mir-1302-3, hsa-mir-1302-4, hsa-mir-1302-5, hsa-mir-1302-6, hsa-mir-1302-7, hsa-mir-1302-8, hsa-mir-1303, hsa-mir-1305, hsa-mir-130a, hsa-mir-130b, hsa-mir-132, hsa-mir-1322, hsa-mir-1323, hsa-mir-133a-1, hsa-mir-133a-2, hsa-mir-133b, hsa-mir-134, hsa-mir-135a-1, hsa-mir-135a-2, hsa-mir-135b, hsa-mir-136, hsa-mir-138-1, hsa-mir-138-2, hsa-mir-139, hsa-mir-140,
hsa-mir-141, hsa-mir-142, hsa-mir-143, hsa-mir-144, hsa-mir-145, hsa-mir-1469, hsa-mir-146a, hsa-mir-146b, hsa-mir-1471, hsa-mir-147a, hsa-mir-147b, hsa-mir-148a, hsa-mir-148b, hsa-mir-149, hsa-mir-150, hsa-mir-151a, hsa-mir-151b, hsa-mir-152, hsa-mir-153-1, hsa-mir-153-2, hsa-mir-154, hsa-mir-155, hsa-mir-15a, hsa-mir-15b, hsa-mir-16-1,
hsa-mir-16-2, hsa-mir-17, hsa-mir-181a-1, hsa-mir-181a-2, hsa-mir-181b-1, hsa-mir-181b-2, hsa-mir-181c, hsa-mir-181d, hsa-mir-182, hsa-mir-1827, hsa-mir-183, hsa-mir-185, hsa-mir-186, hsa-mir-187, hsa-mir-188, hsa-mir-18a, hsa-mir-18b, hsa-mir-1909, hsa-mir-190a, hsa-mir-190b, hsa-mir-191, hsa-mir-1915, hsa-mir-192, hsa-mir-193a, hsa-mir-193b,
hsa-mir-194-1, hsa-mir-194-2, hsa-mir-195, hsa-mir-196a-1, hsa-mir-196a-2, hsa-mir-196b, hsa-mir-197, hsa-mir-198, hsa-mir-199a-1, hsa-mir-199a-2, hsa-mir-199b, hsa-mir-19a, hsa-mir-19b-1, hsa-mir-19b-2, hsa-mir-200a, hsa-mir-200b, hsa-mir-200c, hsa-mir-202, hsa-mir-204, hsa-mir-205, hsa-mir-208a, hsa-mir-208b, hsa-mir-20a, hsa-mir-20b, hsa-mir-21,
hsa-mir-210, hsa-mir-211, hsa-mir-2110, hsa-mir-212, hsa-mir-214, hsa-mir-215, hsa-mir-216a, hsa-mir-216b, hsa-mir-217, hsa-mir-218-1, hsa-mir-218-2, hsa-mir-22, hsa-mir-221, hsa-mir-222, hsa-mir-223, hsa-mir-224, hsa-mir-2355, hsa-mir-23a, hsa-mir-23b, hsa-mir-24-1, hsa-mir-24-2, hsa-mir-25, hsa-mir-26a-1, hsa-mir-26a-2, hsa-mir-26b,
hsa-mir-27a, hsa-mir-27b, hsa-mir-28, hsa-mir-2861, hsa-mir-296, hsa-mir-297, hsa-mir-298, hsa-mir-299, hsa-mir-29a, hsa-mir-29b-1, hsa-mir-29b-2, hsa-mir-29c, hsa-mir-300, hsa-mir-301a, hsa-mir-301b, hsa-mir-302a, hsa-mir-302b, hsa-mir-302c, hsa-mir-302d, hsa-mir-302e, hsa-mir-302f, hsa-mir-30a, hsa-mir-30b, hsa-mir-30c-1, hsa-mir-30c-2,
hsa-mir-30d, hsa-mir-30e, hsa-mir-31, hsa-mir-3130-1, hsa-mir-3130-2, hsa-mir-3148, hsa-mir-3151, hsa-mir-3163, hsa-mir-3179-1, hsa-mir-3179-2, hsa-mir-3179-3, hsa-mir-3186, hsa-mir-3196, hsa-mir-32, hsa-mir-320a, hsa-mir-320b-1, hsa-mir-320b-2, hsa-mir-320c-1, hsa-mir-320c-2, hsa-mir-320d-1, hsa-mir-320d-2, hsa-mir-320e, hsa-mir-323a, hsa-mir-323b, hsa-mir-324,
hsa-mir-325, hsa-mir-326, hsa-mir-328, hsa-mir-329-1, hsa-mir-329-2, hsa-mir-330, hsa-mir-331, hsa-mir-335, hsa-mir-337, hsa-mir-338, hsa-mir-339, hsa-mir-33a, hsa-mir-33b, hsa-mir-340, hsa-mir-342, hsa-mir-345, hsa-mir-346, hsa-mir-34a, hsa-mir-34b, hsa-mir-34c, hsa-mir-361, hsa-mir-362, hsa-mir-363, hsa-mir-365a, hsa-mir-365b,
hsa-mir-367, hsa-mir-369, hsa-mir-370, hsa-mir-371a, hsa-mir-372, hsa-mir-373, hsa-mir-374a, hsa-mir-374b, hsa-mir-375, hsa-mir-376a-1, hsa-mir-376a-2, hsa-mir-376b, hsa-mir-376c, hsa-mir-377, hsa-mir-378a, hsa-mir-378b, hsa-mir-378c, hsa-mir-378d-1, hsa-mir-378d-2, hsa-mir-378e, hsa-mir-378f, hsa-mir-378g, hsa-mir-378h, hsa-mir-378i, hsa-mir-379,
hsa-mir-381, hsa-mir-382, hsa-mir-383, hsa-mir-384, hsa-mir-3940, hsa-mir-409, hsa-mir-410, hsa-mir-411, hsa-mir-421, hsa-mir-422a, hsa-mir-423, hsa-mir-424, hsa-mir-425, hsa-mir-4257, hsa-mir-429, hsa-mir-4306, hsa-mir-431, hsa-mir-432, hsa-mir-433, hsa-mir-448, hsa-mir-449a, hsa-mir-449b, hsa-mir-449c, hsa-mir-450a-1, hsa-mir-450a-2,
hsa-mir-450b, hsa-mir-451a, hsa-mir-451b, hsa-mir-452, hsa-mir-454, hsa-mir-455, hsa-mir-483, hsa-mir-484, hsa-mir-485, hsa-mir-487a, hsa-mir-487b, hsa-mir-488, hsa-mir-489, hsa-mir-490, hsa-mir-491, hsa-mir-492, hsa-mir-493, hsa-mir-494, hsa-mir-495, hsa-mir-497, hsa-mir-498, hsa-mir-499a, hsa-mir-499b, hsa-mir-500a, hsa-mir-500b,
hsa-mir-501, hsa-mir-502, hsa-mir-503, hsa-mir-504, hsa-mir-505, hsa-mir-506, hsa-mir-507, hsa-mir-508, hsa-mir-509-1, hsa-mir-509-2, hsa-mir-509-3, hsa-mir-510, hsa-mir-512-1, hsa-mir-512-2, hsa-mir-513a-1, hsa-mir-513a-2, hsa-mir-513b, hsa-mir-513c, hsa-mir-514a-1, hsa-mir-514a-2, hsa-mir-514a-3, hsa-mir-515-1, hsa-mir-515-2, hsa-mir-516a-1, hsa-mir-516a-2,
hsa-mir-516b-1, hsa-mir-516b-2, hsa-mir-517a, hsa-mir-517c, hsa-mir-518a-1, hsa-mir-518a-2, hsa-mir-518b, hsa-mir-518c, hsa-mir-518e, hsa-mir-518f, hsa-mir-519a-1, hsa-mir-519a-2, hsa-mir-519b, hsa-mir-519c, hsa-mir-519d, hsa-mir-519e, hsa-mir-520a, hsa-mir-520b, hsa-mir-520c, hsa-mir-520d, hsa-mir-520e, hsa-mir-520f, hsa-mir-520g, hsa-mir-520h, hsa-mir-521-1,
hsa-mir-521-2, hsa-mir-522, hsa-mir-523, hsa-mir-524, hsa-mir-525, hsa-mir-526a-1, hsa-mir-526a-2, hsa-mir-526b, hsa-mir-527, hsa-mir-532, hsa-mir-539, hsa-mir-542, hsa-mir-544a, hsa-mir-544b, hsa-mir-548a-1, hsa-mir-548a-2, hsa-mir-548a-3, hsa-mir-548b, hsa-mir-548c, hsa-mir-548d-1, hsa-mir-548d-2, hsa-mir-550a-1, hsa-mir-550a-2, hsa-mir-550a-3, hsa-mir-550b-1,
hsa-mir-550b-2, hsa-mir-551a, hsa-mir-552, hsa-mir-557, hsa-mir-561, hsa-mir-564, hsa-mir-567, hsa-mir-569, hsa-mir-570, hsa-mir-571, hsa-mir-572, hsa-mir-574, hsa-mir-575, hsa-mir-577, hsa-mir-583, hsa-mir-584, hsa-mir-590, hsa-mir-591, hsa-mir-592, hsa-mir-593, hsa-mir-595, hsa-mir-596, hsa-mir-598, hsa-mir-599, hsa-mir-601,
hsa-mir-602, hsa-mir-603, hsa-mir-605, hsa-mir-608, hsa-mir-610, hsa-mir-612, hsa-mir-614, hsa-mir-615, hsa-mir-616, hsa-mir-617, hsa-mir-621, hsa-mir-622, hsa-mir-624, hsa-mir-625, hsa-mir-628, hsa-mir-629, hsa-mir-630, hsa-mir-632, hsa-mir-633, hsa-mir-636, hsa-mir-637, hsa-mir-638, hsa-mir-640, hsa-mir-642a, hsa-mir-642b,
hsa-mir-646, hsa-mir-647, hsa-mir-648, hsa-mir-650, hsa-mir-652, hsa-mir-655, hsa-mir-657, hsa-mir-658, hsa-mir-659, hsa-mir-660, hsa-mir-661, hsa-mir-663a, hsa-mir-663b, hsa-mir-668, hsa-mir-671, hsa-mir-675, hsa-mir-7-1, hsa-mir-7-2, hsa-mir-7-3, hsa-mir-708, hsa-mir-711, hsa-mir-718, hsa-mir-744, hsa-mir-758, hsa-mir-760,
hsa-mir-765, hsa-mir-766, hsa-mir-767, hsa-mir-873, hsa-mir-874, hsa-mir-885, hsa-mir-9-1, hsa-mir-9-2, hsa-mir-9-3, hsa-mir-922, hsa-mir-92a-1, hsa-mir-92a-2, hsa-mir-92b, hsa-mir-93, hsa-mir-933, hsa-mir-938, hsa-mir-941-1, hsa-mir-941-3, hsa-mir-941-4, hsa-mir-942, hsa-mir-944, hsa-mir-95, hsa-mir-96, hsa-mir-98, hsa-mir-99a,
hsa-mir-99b
